Organism: Mus musculus
Source: Alliance of Genome Resources disease annotations
Evidence codes: IEA electronic annotation

Associated genes (1):
- Wdr37 (WD repeat domain 37): implicated via orthology, IEA based on WDR37 (Hsa), Wdr37 (Dme)

Disease: neurooculocardiogenitourinary syndrome
A syndrome characterized by impaired growth and anomalies of the ocular, craniofacial, neurologic, cardiovascular, genitourinary, skeletal, and gastrointestinal systems that has material basis in heterozygous mutation in the WDR37 gene on chromosome 10p15.3.
Identifier: DOID:0111675
Synonyms: NOCGUS
Parent terms: is a autosomal dominant disease; is a syndrome
